Gene set: abnormal trophectoderm morphology
Species: Mus musculus (genes given as human orthologs)
Database: Harmonizome dataset MPO Gene-Phenotype Associations
Description: any structural anomaly outermost layer of cells in the blastodermic vesicle, which will develop into the trophoblast layer and then contact the endometrium and take part in establishing the embryo's means of nutrition (Mammalian Phenotype Ontology, MP_0005028)
Link: http://www.informatics.jax.org/searches/Phat.cgi?id=MP:0005028
Set type: phenotype
Association: gene-phenotype associations from phenotyping studies of knockout mice
Measurement: association by various assays depending on phenotype

Genes (106):
- ELAVL1 (ELAV like RNA binding protein 1)
- FRS2 (fibroblast growth factor receptor substrate 2)
- EHMT2 (euchromatic histone lysine methyltransferase 2)
- CENPA (centromere protein A)
- PBRM1 (polybromo 1)
- CR1L (complement C3b/C4b receptor 1 like)
- EGLN1 (egl-9 family hypoxia inducible factor 1)
- NDUFA13 (NADH:ubiquinone oxidoreductase subunit A13)
- ZNF830 (zinc finger protein 830)
- RPTOR (regulatory associated protein of MTOR complex 1)
- MFN2 (mitofusin 2)
- CDKN1C (cyclin dependent kinase inhibitor 1C)
- TERF1 (telomeric repeat binding factor 1)
- TFDP1 (transcription factor Dp-1)
- ALKBH1 (alkB homolog 1, histone H2A dioxygenase)
- HEMK2 (HemK methyltransferase 2, ETF1 glutamine and histone H4 lysine)
- TBXT (T-box transcription factor T)
- EPCAM (epithelial cell adhesion molecule)
- ATAD3A (ATPase family AAA domain containing 3A)
- VPS53 (VPS53 subunit of GARP complex)
- GNPNAT1 (glucosamine-phosphate N-acetyltransferase 1)
- SMCHD1 (structural maintenance of chromosomes flexible hinge domain containing 1)
- ARNT (aryl hydrocarbon receptor nuclear translocator)
- PNPLA6 (patatin like domain 6, lysophospholipase)
- PPP1R8 (protein phosphatase 1 regulatory subunit 8)
- TSIX (TSIX transcript, XIST antisense RNA)
- ERF (ETS2 repressor factor)
- ESRRB (estrogen related receptor beta)
- PRDM1 (PR/SET domain 1)
- BIRC5 (baculoviral IAP repeat containing 5)
- TRRAP (transformation/transcription domain associated protein)
- CHM (CHM Rab escort protein)
- RYBP (RING1 and YY1 binding protein)
- CSNK2B (casein kinase 2 beta)
- EOMES (eomesodermin)
- MAPK1 (mitogen-activated protein kinase 1)
- ITGB7 (integrin subunit beta 7)
- GNL3 (G protein nucleolar 3)
- BMP5 (bone morphogenetic protein 5)
- MET (MET proto-oncogene, receptor tyrosine kinase)
- SENP2 (SUMO specific peptidase 2)
- LAMB1 (laminin subunit beta 1)
- FBXL5 (F-box and leucine rich repeat protein 5)
- BRCA1 (BRCA1 DNA repair associated)
- KDM6A (lysine demethylase 6A)
- RTEL1 (regulator of telomere elongation helicase 1)
- HGF (hepatocyte growth factor)
- RECQL4 (RecQ like helicase 4)
- SOX2 (SRY-box transcription factor 2)
- MAPK14 (mitogen-activated protein kinase 14)
- DNM1L (dynamin 1L)
- CXXC1 (CXXC finger protein 1)
- HAND1 (heart and neural crest derivatives expressed 1)
- ITGB3 (integrin subunit beta 3)
- TXNRD1 (thioredoxin reductase 1)
- COPS2 (COP9 signalosome subunit 2)
- NCOA6 (nuclear receptor coactivator 6)
- FZR1 (fizzy and cell division cycle 20 related 1)
- SMAD4 (SMAD family member 4)
- RANGAP1 (Ran GTPase activating protein 1)
- SOCS3 (suppressor of cytokine signaling 3)
- SSB (small RNA binding exonuclease protection factor La)
- CDX2 (caudal type homeobox 2)
- DHX9 (DExH-box helicase 9)
- KLF5 (KLF transcription factor 5)
- MED1 (mediator complex subunit 1)
- PPARG (peroxisome proliferator activated receptor gamma)
- THBD (thrombomodulin)
- GAB1 (GRB2 associated binding protein 1)
- PMM2 (phosphomannomutase 2)
- IL11RA (interleukin 11 receptor subunit alpha)
- ETS2 (ETS proto-oncogene 2, transcription factor)
- PIKFYVE (phosphoinositide kinase, FYVE-type zinc finger containing)
- SNX13 (sorting nexin 13)
- LAMA1 (laminin subunit alpha 1)
- MAP2K1 (mitogen-activated protein kinase kinase 1)
- ZPR1 (ZPR1 zinc finger)
- TEAD4 (TEA domain transcription factor 4)
- AURKB (aurora kinase B)
- SALL4 (spalt like transcription factor 4)
- NODAL (nodal growth differentiation factor)
- CTCF (CCCTC-binding factor)
- NF2 (NF2, moesin-ezrin-radixin like (MERLIN) tumor suppressor)
- CUL3 (cullin 3)
- DNMT3L (DNA methyltransferase 3 like)
- ELF5 (E74 like ETS transcription factor 5)
- CDH1 (cadherin 1)
- SMAD2 (SMAD family member 2)
- KRT8 (keratin 8)
- CUL7 (cullin 7)
- POU2F1 (POU class 2 homeobox 1)
- NBN (nibrin)
- PTPN11 (protein tyrosine phosphatase non-receptor type 11)
- PLAC1 (placenta associated 1)
- MTOR (mechanistic target of rapamycin kinase)
- FGFR2 (fibroblast growth factor receptor 2)
- BPTF (bromodomain PHD finger transcription factor)
- ENPP2 (ectonucleotide pyrophosphatase/phosphodiesterase 2)
- EGFR (epidermal growth factor receptor)
- GMNN (geminin DNA replication inhibitor)
- MDFI (MyoD family inhibitor)
- EVX1 (even-skipped homeobox 1)
- TFAP2C (transcription factor AP-2 gamma)
- FEN1 (flap structure-specific endonuclease 1)
- TTPA (alpha tocopherol transfer protein)
- SPINT1 (serine peptidase inhibitor, Kunitz type 1)
